ARHGEF25
Homo sapiens, Harmonizome dataset NURSA Protein-Protein Interactions

Rho guanine nucleotide exchange factor (GEF) 25. Rho GTPases alternate between an inactive GDP-bound state and an active GTP-bound state, and GEFs facilitate GDP/GTP exchange. This gene encodes a guanine nucleotide exchange factor (GEF) which interacts with Rho GTPases involved in contraction of vascular smooth muscles, regulation of responses to angiotensin II and lens cell differentiation. Multiple transcript variants encoding different isoforms have been found for this gene. [provided by RefSeq, Jan 2012] (NCBI Entrez Gene Database, 115557)

Link: http://www.ncbi.nlm.nih.gov/gene/115557
Set type: interacting protein
Association: protein-protein associations by co-occurrence of proteins in complexes recovered using IP-MS
Measurement: protein complex by immuno-precipitation followed by mass spectrometry

Genes (6):
RAB5A, IRAG2, DIO1, H2BC3, APC2, KCNQ2
